Organism: Homo sapiens
Source: TFLink, small- and large-scale evidence (part 2 of 2)

Targets, continued:
NAA60, NAA80, NABP2, NACAD, NADSYN1, NAF1, NAIF1, NAMPT, NANP, NAPEPLD, NAPRT, NARS1, NAT10, NAV2, NAXE, NBAS, NBEA, NBL1, NBN, NBPF1, NBPF11, NBPF3, NCALD, NCAPD2, NCAPG2,
NCBP2, NCBP2AS2, NCEH1, NCOA2, NCOA5, NCOR2, NCSTN, NDRG1, NDST1, NDUFA11, NDUFA12, NDUFA5, NDUFA9, NDUFAF3, NDUFAF5, NDUFAF7, NDUFB1, NDUFB2, NDUFB4, NDUFB5, NDUFB6, NDUFB7, NDUFB8, NDUFB9, NDUFS2,
NDUFV1, NECAB1, NECAB3, NECAP1, NEDD4, NEDD4L, NEGR1, NEIL2, NEK3, NEK6, NELFCD, NELL2, NEMF, NEU1, NEURL2, NEURL4, NF1, NFATC2, NFATC4, NFE2L1, NFE2L2, NFE2L3, NFIA, NFIC, NFIX,
NFKBID, NFKBIL1, NFYB, NFYC, NGDN, NHP2, NINJ1, NINJ2, NIPSNAP2, NKAIN1, NKAIN4, NKIRAS1, NKTR, NKX3-2, NLE1, NLGN4X, NLN, NLRC5, NMD3, NME1, NME2, NMRAL1, NMT1, NNAT, NNMT,
NOA1, NOAZFP, NOB1, NOC4L, NOL11, NOL6, NOL7, NOL8, NOM1, NOP10, NOP14, NOP53, NOP9, NOS1, NOS1AP, NOTCH1, NOTCH4, NOVA1, NOX5, NPAS1, NPAS3, NPAT, NPC2, NPL, NPM2,
NPRL3, NQO1, NQO2, NR0B1, NR1D1, NR1H2, NR1H3, NR2C1, NR6A1, NRARP, NRBF2, NRL, NRM, NRP1, NRSN1, NRXN1, NSD2, NSMCE1, NSMCE2, NSUN5, NSUN6, NT5C3A, NTAQ1, NTMT1, NTMT2,
NUAK2, NUB1, NUCB1, NUCKS1, NUDCD1, NUDCD3, NUDT1, NUDT15, NUDT16, NUDT9, NUF2, NUP133, NUP153, NUP210, NUP214, NUP42, NUP54, NUP93, NUTM1, NWD1, NXN, NXT2, OARD1, OAZ3, ODAD1,
ODAD4, ODF2, ODF2L, ODF4, ODR4, OGFR, OLA1, OLFML3, OLIG2, OPA1, OPLAH, OPN4, OR9G4, ORC4, ORC5, ORMDL1, OS9, OSBP, OSBPL10, OSBPL1A, OSBPL2, OSBPL3, OSBPL5, OSBPL8, OTUD3,
OTUD6B, OXR1, P2RX6, P4HA2, P4HTM, PAAT, PABPC1, PACC1, PACSIN2, PAF1, PAGE2B, PAGE5, PAIP2, PAIP2B, PAK4, PALB2, PALM2AKAP2, PALMD, PALS2, PAN2, PAN3, PANK2, PANK3, PAPSS1, PARP10,
PARP11, PARP2, PARP8, PARS2, PARVB, PARVG, PATL2, PAXBP1, PBK, PBX1, PBX2, PBX3, PC, PCBP2, PCCA, PCCB, PCDH7, PCDHB15, PCDHB16, PCDHGA5, PCDHGC3, PCGF3, PCID2, PCLAF, PCMTD1,
PCNX2, PCNX3, PCSK2, PCSK6, PCYOX1, PCYT1B, PDAP1, PDCD10, PDCD6IP, PDE1C, PDE4B, PDE4C, PDE4D, PDE7A, PDF, PDGFRB, PDHA1, PDIA5, PDLIM1, PDLIM2, PDLIM4, PDLIM5, PDP1, PDRG1, PDS5A,
PDS5B, PDSS2, PDXP, PDZD2, PDZD7, PDZD9, PECAM1, PEF1, PELI1, PELO, PELP1, PEMT, PER1, PES1, PEX1, PEX16, PEX19, PEX2, PEX39, PFDN5, PFDN6, PFKM, PFKP, PGAP4, PGAP6,
PGBD2, PGBD4, PGC, PGLS, PGLYRP1, PGM2, PGRMC2, PHAF1, PHB1, PHC3, PHETA2, PHF14, PHF20, PHF20L1, PHF23, PHKG1, PHLDB1, PHLDB3, PHYHD1, PHYHIP, PI16, PI4KA, PIBF1, PICALM, PIERCE1,
PIGB, PIGBOS1, PIGC, PIGL, PIGM, PIGR, PIGS, PIGW, PIH1D1, PIK3C2A, PIK3C3, PIK3IP1, PIK3R1, PIK3R2, PIK3R4, PILRA, PINX1, PIP4K2C, PIP4P1, PISD, PITPNB, PITPNM1, PITRM1, PIWIL4, PKD1L2,
PKD2L2, PKIG, PKP4, PLA2G15, PLA2G4C, PLA2G6, PLA2G7, PLAGL2, PLAU, PLAUR, PLCG1, PLCH1, PLD1, PLD3, PLEKHA3, PLEKHA5, PLEKHA7, PLEKHB2, PLEKHG2, PLEKHG3, PLEKHG5, PLEKHH2, PLEKHJ1, PLIN5, PLOD2,
PLPBP, PLPP2, PLPP7, PLRG1, PLTP, PLXDC1, PLXNA4, PLXNB2, PMM1, PMP22, PMPCA, PMPCB, PMS1, PNISR, PNMA8B, PNN, PNO1, PNPLA6, PNPLA8, PNPO, POC1A, POC1B, POC1B-GALNT4, POC5, POFUT1,
POGK, POGLUT3, POGZ, POLD2, POLD4, POLDIP3, POLE4, POLK, POLN, POLQ, POLR1E, POLR1F, POLR2B, POLR2F, POLR2H, POLR2I, POLR2K, POLR2M, POLR3A, POLR3C, POLR3H, POLR3K, POLRMT, POM121, POMK,
POP1, POP4, POP5, POP7, POR, POT1, POTEF, POU2F1, POU6F2, PPA1, PPARA, PPCDC, PPCS, PPDPF, PPEF1, PPFIA3, PPFIA4, PPFIBP1, PPFIBP2, PPIG, PPIH, PPIP5K2, PPM1L, PPME1, PPP1CC,
PPP1R10, PPP1R11, PPP1R12A, PPP1R12B, PPP1R12C, PPP1R15B, PPP1R1A, PPP1R37, PPP1R3D, PPP1R9A, PPP2CB, PPP2R1B, PPP2R2A, PPP2R2B, PPP2R5B, PPP2R5C, PPP2R5E, PPP3CB, PPP4R3B, PPP5D1P, PPP6C, PPP6R1, PPP6R2, PPP6R3, PRADC1,
PRAF2, PRCP, PRDM10, PRDM2, PRDM4, PRDM9, PRDX1, PRH1, PRKAG2, PRKCE, PRKCH, PRKCZ, PRKD2, PRKRIP1, PRMT6, PRND, PRNP, PROCR, PROKR2, PROM1, PRORP, PROSER1, PROX1, PRP4K, PRPF3,
PRPF31, PRPF38B, PRPF40B, PRR11, PRR13, PRR14, PRR14L, PRR4, PRR7, PRRC2A, PRRC2C, PRRT1, PRSS33, PRSS38, PRUNE2, PSAT1, PSCA, PSD, PSD3, PSKH2, PSMA1, PSMA3, PSMB7, PSMB9, PSMC1,
PSMC2, PSMD3, PSMD5, PSMD9, PSMG4, PSPH, PSRC1, PSTK, PSTPIP2, PTCD1, PTDSS2, PTGES3L, PTGFR, PTGS1, PTH2R, PTK2, PTK2B, PTK6, PTK7, PTN, PTP4A1, PTP4A3, PTPA, PTPN1, PTPN11,
PTPN9, PTPRA, PTPRF, PTPRG, PTPRS, PTS, PTTG1IP, PUF60, PUM3, PURB, PUS3, PUS7L, PXMP4, PXT1, PYCR2, PYGB, PYGM, PYM1, PYROXD1, QARS1, QKI, QSOX1, QTRT2, R3HCC1, R3HDM1,
RAB11FIP1, RAB13, RAB14, RAB18, RAB27A, RAB2A, RAB2B, RAB33B, RAB34, RAB3D, RAB3IL1, RAB4A, RAB6A, RAB7A, RAB7B, RAB8B, RAB9A, RABGAP1, RABGAP1L, RABIF, RAC1, RACGAP1, RACK1, RAD21, RAD23B,
RAD51C, RAD52, RAD54B, RAD9A, RAD9B, RAE1, RAF1, RAI14, RALGPS2, RAMAC, RANBP1, RANBP2, RANBP3, RANBP6, RAP2A, RAP2B, RARA, RARB, RARS1, RASAL2, RASGEF1B, RASGEF1C, RASL11A, RASSF4, RASSF5,
RAVER1, RB1, RBAK, RBAK-RBAKDN, RBBP4, RBBP5, RBBP6, RBBP8, RBFOX2, RBIS, RBL2, RBM12B, RBM14, RBM15, RBM17, RBM18, RBM20, RBM26, RBM28, RBM39, RBM4, RBM43, RBM48, RBM4B, RBM8A,
RBMS1, RBMS2, RBMX, RBMXL1, RBPJ, RBPMS, RBSN, RC3H2, RCBTB2, RCC1, RCC1L, RCN1, RCN2, RDH11, RDH13, RDH5, RECQL, RECQL5, REL, RELA, RELN, RELT, RETREG1, RETREG3, RETSAT,
REV3L, REXO2, REXO4, RFC1, RFC2, RFC3, RFT1, RFX1, RFX5, RGL1, RGMB, RGR, RGS12, RGS20, RGS22, RGS3, RGS5, RHEB, RHOA, RHOBTB1, RHOBTB3, RHOF, RHOJ, RHOT1, RIBC2,
RIC8B, RIDA, RIMKLB, RIMOC1, RIN1, RING1, RIOK2, RMDN1, RMND1, RMP64, RNASE11, RNASE4, RNASEH2B, RNASEK, RNASEK-C17orf49, RND3, RNF111, RNF113A, RNF115, RNF123, RNF139, RNF144A, RNF145, RNF150, RNF157,
RNF167, RNF185, RNF187, RNF19A, RNF20, RNF214, RNF215, RNF216, RNF222, RNF4, RNF41, RNF7, RNFT2, RNLS, RNPEP, RNPEPL1, RO60, ROBO1, ROCK2, RP1, RPA2, RPA3, RPF1, RPL10, RPL10A,
RPL13, RPL15, RPL17, RPL17-C18orf32, RPL18A, RPL21, RPL23, RPL24, RPL26, RPL26L1, RPL27, RPL27A, RPL3, RPL30, RPL31, RPL36, RPL37, RPL38, RPL4, RPL5, RPL6, RPL7L1, RPL8, RPLP0, RPP14,
RPP40, RPRD1B, RPS10, RPS10-NUDT3, RPS11, RPS12, RPS14, RPS15A, RPS16, RPS17, RPS19, RPS19BP1, RPS29, RPS3A, RPS4X, RPS6KA1, RPS6KA4, RPS6KC1, RPS7, RPS9, RPSA, RRAGA, RRAGB, RRAS, RREB1,
RRS1, RSL1D1, RSPO2, RSRC1, RSRC2, RSRP1, RTBDN, RTEL1-TNFRSF6B, RTF2, RTKN, RTL8A, RTL9, RTP3, RUFY1, RUNDC1, RUNX1, RUNX1T1, RUNX2, RUSC1, RUVBL1, RWDD1, RXRB, RXYLT1, RYR2, RYR3,
S100A10, S100A11, S100A2, S100A4, S100A6, S100B, S100PBP, SAA1, SALL2, SAMD15, SAMD4A, SAMD4B, SAMHD1, SAMTOR, SAP30BP, SAPCD1, SAR1A, SARM1, SARS2, SASH1, SASS6, SATB2, SAXO1, SAXO6, SBNO2,
SC5D, SCAF11, SCAF4, SCAI, SCAMP1, SCAMP2, SCAMP4, SCAP, SCARB1, SCARB2, SCFD2, SCHIP1, SCIN, SCLY, SCN2A, SCN3B, SCN4B, SCN8A, SCNM1, SCNN1A, SCRN1, SCRN3, SCYL2, SCYL3, SDAD1,
SDCBP, SDCBP2, SDCCAG8, SDHAF3, SDK1, SDR39U1, SEC11C, SEC13, SEC22B, SEC22C, SEC23A, SEC23B, SEC23IP, SEC24A, SEC24C, SEC31B, SEC61G, SECISBP2, SELENOF, SELENOH, SELENOM, SELENON, SEM1, SEMA3A, SEMA3B,
SEMA3C, SEMA4A, SEMA5A, SEMA6A, SENP1, SENP2, SENP8, SEPTIN10, SEPTIN11, SEPTIN4, SEPTIN9, SERF2, SERGEF, SERINC5, SERP1, SERPINA3, SERPINB1, SERPINB6, SERPINF1, SERPINH1, SERPINI1, SERTAD4, SESN1, SESN3, SETD2,
SETD3, SETDB2, SETMAR, SF3A1, SF3A3, SF3B1, SF3B2, SF3B6, SFPQ, SFR1, SFRP1, SFRP4, SFTA2, SGK1, SGMS1, SGO2, SGPL1, SGSM1, SGSM3, SH2B1, SH2D3A, SH2D6, SH3BGRL3, SH3BP2, SH3BP5L,
SH3GL1, SH3TC1, SH3YL1, SHANK1, SHBG, SHC1, SHISA4, SHKBP1, SHQ1, SHROOM2, SIAE, SIAH1, SIAH2, SIGMAR1, SIK3, SIL1, SINHCAF, SIPA1L1, SIPA1L2, SKA1, SKA2, SKAP1, SKAP2, SKIC3, SKIDA1,
SLA, SLAMF8, SLC11A2, SLC12A5, SLC12A9, SLC13A4, SLC16A13, SLC16A3, SLC16A7, SLC17A5, SLC19A2, SLC20A2, SLC22A11, SLC22A23, SLC22A4, SLC23A3, SLC24A1, SLC25A11, SLC25A16, SLC25A17, SLC25A20, SLC25A21, SLC25A32, SLC25A40, SLC25A44,
SLC25A45, SLC25A51, SLC26A1, SLC26A6, SLC27A1, SLC27A5, SLC29A1, SLC2A11, SLC2A8, SLC30A1, SLC30A5, SLC30A6, SLC33A1, SLC33A2, SLC35A4, SLC35B3, SLC35B4, SLC35C1, SLC35D2, SLC35E1, SLC35F2, SLC35F5, SLC35G2, SLC36A1, SLC38A2,
SLC38A6, SLC38A7, SLC39A10, SLC39A13, SLC39A14, SLC39A3, SLC39A4, SLC39A7, SLC3A2, SLC41A2, SLC41A3, SLC44A1, SLC45A3, SLC48A1, SLC49A4, SLC4A2, SLC4A3, SLC4A5, SLC51A, SLC5A2, SLC67A1, SLC6A6, SLC7A11, SLC7A7, SLC8A1,
SLCO4A1, SLCO5A1, SLF2, SLFN12, SLX4IP, SMAD3, SMAGP, SMAP1, SMARCA2, SMARCAD1, SMARCAL1, SMARCC1, SMARCC2, SMARCD1, SMARCD2, SMC1B, SMC2, SMC3, SMC4, SMCHD1, SMG1, SMG5, SMG7, SMIM12, SMIM20,
SMIM30, SMIM5, SMIM8, SMNDC1, SMO, SMPDL3A, SMTN, SMYD1, SMYD2, SNAI2, SNAP25, SNAP29, SNAP47, SND1, SNF8, SNN, SNRK, SNRNP200, SNRNP25, SNRNP40, SNRPB, SNRPB2, SNRPC, SNRPE, SNRPF,
SNTA1, SNU13, SNX1, SNX13, SNX21, SNX30, SNX7, SNX8, SNX9, SOCS2, SOD1, SORBS3, SORL1, SOST, SOWAHC, SOX10, SOX17, SOX2, SOX6, SOX7, SP100, SP7, SPA17, SPAG16, SPAG17,
SPAG5, SPAG8, SPAG9, SPARCL1, SPAST, SPATA13, SPATA2, SPATA20, SPC24, SPC25, SPDL1, SPEG, SPESP1, SPG11, SPHK1, SPIN2B, SPMIP3, SPNS1, SPOCK1, SPOP, SPOPL, SPPL3, SPRED1, SPRED3, SPRING,
SPRR2D, SPRR4, SPRY2, SPRY4, SPRYD7, SPTAN1, SPTBN2, SPTY2D1, SPX, SQSTM1, SRA1, SRCIN1, SREBF1, SREBF2, SREK1, SREK1IP1, SRFBP1, SRGAP3, SRP19, SRP54, SRP68, SRP72, SRRM1, SRRT, SRSF2,
SRSF5, SRSF9, SRXN1, SSB, SSBP1, SSBP2, SSBP3, SSC5D, SSH1, SSPOP, SSR1, SSR2, ST20, ST3GAL1, ST3GAL4, ST3GAL5, ST7, ST8SIA1, ST8SIA3, ST8SIA5, STAG3, STAM2, STAR, STARD10, STARD13,
STAT1, STAT2, STAT3, STAT6, STIM1, STIM2, STIP1, STK10, STK17B, STK3, STK31, STK32B, STK38L, STMP1, STOML1, STRADB, STRAP, STX10, STX16, STX16-NPEPL1, STX6, STXBP1, STXBP2, STXBP3, STXBP4,
STXBP6, STYXL1, SUCO, SUDS3, SULT1C4, SULT6B1, SUMF2, SUN1, SUN2, SUOX, SUPT16H, SUPT4H1, SUPT5H, SUPT6H, SUPV3L1, SURF2, SURF6, SUSD2, SUSD4, SUV39H1, SVIP, SYCE3, SYCP2L, SYDE1, SYN2,
SYNGAP1, SYNJ2BP, SYNJ2BP-COX16, SYTL2, SZT2, TACC1, TACC3, TACO1, TADA2B, TADA3, TAF11, TAF12, TAF1A, TAF1B, TAF1C, TAF1D, TAF4, TAF4B, TAF7, TAFA2, TAGLN2, TAL1, TANGO6, TANK, TAOK2,
TAOK3, TAP1, TAP2, TAPT1, TARDBP, TARS1, TARS2, TAS2R14, TASOR2, TASP1, TAX1BP1, TBC1D10A, TBC1D12, TBC1D15, TBC1D16, TBC1D17, TBC1D20, TBC1D22B, TBC1D23, TBC1D25, TBC1D31, TBC1D5, TBC1D7, TBCB, TBCD,
TBCE, TBKBP1, TBL1X, TBL1XR1, TBL2, TBPL1, TBXAS1, TCEA1, TCEAL8, TCEANC, TCERG1, TCF12, TCF25, TCF3, TCF7, TCF7L1, TCHHL1, TCIM, TCOF1, TCTA, TCTN1, TDP1, TDP2, TDRD3, TEAD2,
TECPR2, TECR, TEDC1, TEF, TEFM, TEKT3, TENM2, TENT5A, TENT5C, TERF1, TERF2, TEX10, TEX14, TEX2, TEX30, TEX9, TFAP2A, TFB1M, TFCP2, TFG, TFIP11, TFPT, TFR2, TG, TGDS,
TGFB1, TGFB2, TGFBI, TGIF1, TGM2, THAP1, THAP11, THAP12, THAP2, THAP5, THBS1, THBS3, THEM4, THOC5, THOC6, THOP1, THRA, THRAP3, THSD4, THSD7A, THUMPD1, THUMPD3, THYN1, TIGD1, TIMM13,
TIMM29, TIMM44, TIMM9, TIMMDC1, TIMP1, TIMP2, TINAGL1, TIPARP, TIPIN, TJAP1, TKT, TLE3, TLN1, TLR1, TLX1, TM2D2, TM9SF4, TMBIM4, TMBIM6, TMC1, TMC7, TMCC2, TMCC3, TMCO1, TMED1,
TMED2, TMED4, TMEM101, TMEM106A, TMEM106C, TMEM108, TMEM117, TMEM134, TMEM138, TMEM147, TMEM14A, TMEM14B, TMEM14C, TMEM164, TMEM167B, TMEM170A, TMEM176A, TMEM176B, TMEM179B, TMEM183A, TMEM187, TMEM192, TMEM198, TMEM205, TMEM209,
TMEM217, TMEM218, TMEM222, TMEM230, TMEM245, TMEM248, TMEM252, TMEM253, TMEM254, TMEM259, TMEM33, TMEM35B, TMEM41A, TMEM41B, TMEM54, TMEM63A, TMEM69, TMEM70, TMEM79, TMEM87A, TMEM91, TMEM97, TMPRSS4, TMPRSS5, TMT1A,
TMTC3, TMUB1, TNC, TNFAIP3, TNFAIP6, TNFAIP8, TNFRSF19, TNFRSF21, TNFSF10, TNIK, TNIP2, TNKS, TNNC2, TNNI3K, TNNT3, TNPO1, TNPO2, TNRC18, TNS2, TNS3, TNXB, TOM1, TOM1L1, TOMM20, TOMM22,
TOMM40, TOMM7, TOMM70, TOP1, TOP1MT, TOP3B, TOR1AIP1, TOX2, TOX4, TP53I13, TPD52, TPD52L2, TPGS1, TPGS2, TPM1, TPM3, TPM4, TPP2, TPPP3, TPR, TPRKB, TPRN, TPT1, TPX2, TRA2A,
TRA2B, TRAF3IP3, TRAF7, TRAM2, TRAPPC6B, TRAPPC9, TRBV13, TRBV4-1, TRGV8, TRHDE, TRIB3, TRIM2, TRIM24, TRIM27, TRIM35, TRIM36, TRIM37, TRIM38, TRIM4, TRIM41, TRIM5, TRIM51, TRIM56, TRIM7, TRIM9,
TRIO, TRIOBP, TRIP10, TRIP4, TRIP6, TRMT13, TRMT1L, TRMT2A, TRMT5, TRMT6, TROAP, TRPM3, TRPM8, TRPV2, TRUB2, TSACC, TSC1, TSC22D4, TSEN15, TSEN34, TSLIG1, TSLIG3A, TSLIG3B, TSLIG3C, TSPAN14,
TSPAN31, TSPAN9, TSPO, TSR2, TSSC4, TSSK3, TTBK2, TTC19, TTC23, TTC39A, TTC39B, TTC5, TTC7A, TTC9C, TTF1, TTI1, TTLL1, TTLL4, TTLL9, TUBA1A, TUBA1B, TUBG1, TUBGCP3, TUBGCP5, TULP1,
TUT1, TUT7, TWIST1, TXNDC12, TXNDC15, TXNDC17, TXNDC9, TXNIP, TXNL1, TXNRD1, TYK2, TYMS, TYSND1, TYW3, U2AF2, U2SURP, UBA1, UBA52, UBA6, UBALD2, UBAP2, UBASH3B, UBB, UBC, UBE2C,
UBE2D2, UBE2D3, UBE2D4, UBE2E1, UBE2F, UBE2N, UBE2Q1, UBE2S, UBE2T, UBE2V1, UBE2W, UBE4A, UBFD1, UBN1, UBQLN2, UBR4, UBR5, UBTF, UBXN4, UBXN7, UCHL1, UCHL3, UCHL5, UCN2, UCP2,
UEVLD, UFC1, UFM1, UGP2, ULBP2, UMAD1, UNC13A, UNC13B, UNC5CL, UNC79, UPF2, UPF3B, UPP1, UQCRB, UQCRC2, UQCRQ, URB2, URGCP, USE1, USF1, USO1, USP15, USP19, USP2, USP20,
USP30, USP32, USP38, USP39, USP40, USP42, USP48, USP6, UTP11, UTP23, UTP25, UTP3, UTP4, UTP6, UVRAG, VAC14, VAMP7, VARS1, VARS2, VASH2, VCF2, VCP, VDAC2, VGLL4, VIRMA,
VKORC1, VMAC, VMP1, VN1R2, VOPP1, VPS11, VPS16, VPS25, VPS26A, VPS29, VPS33A, VPS36, VPS45, VPS53, VPS72, VRK3, VSIG10, VSIG2, VTA1, VWA3B, VWA5B2, VWC2L, VXN, WASF3, WASHC5,
WBP4, WDFY2, WDR1, WDR11, WDR19, WDR20, WDR26, WDR31, WDR36, WDR43, WDR44, WDR46, WDR48, WDR49, WDR59, WDR62, WDR64, WDR77, WDR82, WDR89, WDR90, WEE1, WFIKKN2, WHR1, WIPF1,
WIPI2, WNK1, WNK2, WNT2, WRAP53, WRNIP1, WSB2, WWP2, WWTR1, XKR4, XKR6, XKR9, XPC, XPO1, XPO7, XRCC5, XYLT1, XYLT2, YAE1, YAP1, YARS1, YBX3, YEATS2, YEATS4, YIPF2,
YIPF6, YJU2B, YKT6, YME1L1, YOD1, YTHDC1, YTHDC2, YTHDF3, YWHAZ, ZAR1, ZBED11, ZBED8L, ZBTB10, ZBTB11, ZBTB16, ZBTB20, ZBTB21, ZBTB38, ZBTB39, ZBTB40, ZBTB41, ZBTB45, ZBTB48, ZBTB5, ZBTB8B,
ZBTB9, ZC2HC1A, ZC3H15, ZC3H7A, ZC3HC1, ZCCHC24, ZCCHC3, ZCCHC4, ZCCHC7, ZCCHC8, ZDHHC5, ZDHHC7, ZEB2, ZFAND2A, ZFAND2B, ZFAND3, ZFAND5, ZFC3H1, ZFHX4, ZFP28, ZFP30, ZFP64, ZFP91, ZFP91-CNTF, ZFPL1,
ZFTRAF1, ZFYVE19, ZFYVE26, ZFYVE27, ZGPAT, ZHX3, ZIK1, ZKSCAN1, ZKSCAN3, ZKSCAN8, ZMAT1, ZMAT3, ZMYND12, ZMYND8, ZNF10, ZNF107, ZNF132, ZNF133, ZNF134, ZNF136, ZNF14, ZNF140, ZNF155, ZNF165, ZNF169,
ZNF180, ZNF184, ZNF2, ZNF20, ZNF200, ZNF205, ZNF211, ZNF219, ZNF221, ZNF223, ZNF224, ZNF225, ZNF226, ZNF227, ZNF229, ZNF230, ZNF234, ZNF235, ZNF24, ZNF25, ZNF253, ZNF256, ZNF26, ZNF263, ZNF264,
ZNF266, ZNF268, ZNF273, ZNF274, ZNF276, ZNF277, ZNF280C, ZNF282, ZNF284, ZNF285, ZNF286A, ZNF292, ZNF3, ZNF302, ZNF304, ZNF316, ZNF318, ZNF329, ZNF331, ZNF335, ZNF34, ZNF341, ZNF343, ZNF345, ZNF350,
ZNF354B, ZNF354C, ZNF384, ZNF385A, ZNF391, ZNF394, ZNF395, ZNF398, ZNF414, ZNF416, ZNF418, ZNF420, ZNF426, ZNF43, ZNF438, ZNF440, ZNF442, ZNF454, ZNF460, ZNF470, ZNF473, ZNF485, ZNF486, ZNF490, ZNF491,
ZNF493, ZNF496, ZNF500, ZNF502, ZNF506, ZNF510, ZNF512, ZNF514, ZNF518A, ZNF521, ZNF527, ZNF530, ZNF540, ZNF543, ZNF546, ZNF548, ZNF550, ZNF551, ZNF552, ZNF554, ZNF561, ZNF569, ZNF570, ZNF572, ZNF577,
ZNF578, ZNF579, ZNF580, ZNF581, ZNF582, ZNF583, ZNF584, ZNF585A, ZNF586, ZNF589, ZNF594, ZNF596, ZNF597, ZNF598, ZNF599, ZNF606, ZNF607, ZNF613, ZNF614, ZNF616, ZNF623, ZNF627, ZNF628, ZNF629, ZNF644,
ZNF646, ZNF649, ZNF667, ZNF668, ZNF672, ZNF675, ZNF677, ZNF678, ZNF680, ZNF687, ZNF689, ZNF691, ZNF695, ZNF699, ZNF7, ZNF700, ZNF706, ZNF707, ZNF709, ZNF71, ZNF713, ZNF714, ZNF721, ZNF728, ZNF732,
ZNF736, ZNF737, ZNF747, ZNF749, ZNF764, ZNF772, ZNF773, ZNF777, ZNF780B, ZNF781, ZNF783, ZNF788P, ZNF789, ZNF790, ZNF793, ZNF800, ZNF805, ZNF808, ZNF81, ZNF814, ZNF823, ZNF836, ZNF84, ZNF845, ZNF850,
ZNF862, ZNF865, ZNF875, ZNF879, ZNF880, ZNFX1, ZNHIT3, ZNHIT6, ZNRF1, ZNRF2, ZP3, ZPR1, ZRANB1, ZRANB2, ZRANB3, ZRSR2, ZSCAN1, ZSCAN12, ZSCAN2, ZSCAN20, ZSCAN23, ZSCAN25, ZSCAN31, ZSCAN32, ZSCAN5A,
ZSCAN9, ZSWIM1, ZSWIM6, ZYX, ZZZ3

Transcription factor: ATF7IP (activating transcription factor 7 interacting protein)
